regulation of cAMP/PKA signal transduction
Homo sapiens, Gene Ontology annotations

Any process that modulates the frequency, rate or extent of cAMP/PKA signal transduction.

Identifier: GO:0141161
Synonyms: regulation of cAMP/PKA signaling
Parent terms: is a regulation of intracellular signal transduction
Regulates: regulates cAMP/PKA signal transduction
Child terms with annotated genes: negative regulation of cAMP/PKA signal transduction (30); positive regulation of cAMP/PKA signal transduction (19)
Aspect: biological process
Evidence codes: IEA electronic annotation; ISS sequence or structural similarity

Genes annotated directly (2):
- AKAP6 (A-kinase anchoring protein 6): involved in, ISS
- LRRK2 (leucine rich repeat kinase 2): involved in, ISS (occurs in cerebral cortex neuron); IEA

Further genes annotated to more specific terms (49):
ADCYAP1, ADIPOQ, APP, CALCR, GHRH, IAPP, LPAR1, MC1R, MIF, MYOM1, NPS, NPSR1, NRXN1, PDE10A, PDE11A, PDE1A, PDE1B, PDE1C, PDE2A, PDE3A, PDE3B, PDE4A, PDE4B, PDE4C, PDE4D,
PDE5A, PDE6A, PDE6B, PDE6C, PDE7A, PDE7B, PDE8A, PDE8B, PDE9A, PJA1, PJA2, PKIA, PRKAR1A, PRKAR1B, PRKAR2A, PRKAR2B, RAB13, RAMP3, RBM12, SCT, STK25, TTN, UCN, VIP
